Organism: Homo sapiens
Source: Harmonizome dataset Pathway Commons Protein-Protein Interactions
Set type: interacting protein
Association: protein-protein associations from low-throughput or high-throughput protein-protein interaction data
Measurement: association by data aggregation

Genes (1583):
CNGA3, PDHB, PLA2G4A, FDFT1, KRT78, SYNCRIP, PLCG2, SCFD2, CPNE1, SNRPB2, OPLAH, CBL, TBKBP1, GNAQ, SOS1, ATP5F1A, CDC42, CAPRIN1, CAMK2G, SUB1, CDIPT, RASAL2, HLA-C, SMPD2, RIF1,
GANAB, DSG1, OLA1, EXOSC9, FZD2, PPARA, TUFM, TIMM50, KRT5, CDCP1, IPO9, TNIK, PKN2, DNMBP, NAT10, TRIM28, HTT, GRIN1, MAD2L1, PSMC6, LCP1, PTPRA, RAB19, DNM1, LPCAT1,
MATR3, RAF1, ELMO3, TTN, LPCAT2, AZI2, STAT3, SYNE2, EIF2B2, NCSTN, SDC4, LGMN, PIK3CB, GNAT3, CACNA1E, GFPT1, CAD, RPL23, MAPRE1, SOS2, FUS, STK4, STX5, ACTN1, RAB21,
PPP1CC, RAB18, RANBP10, TYK2, HSP90AA4P, TRDN, RPS23, IRS1, ATP6V1E1, RPL11, HSPA5, MYH9, LAD1, PRKAR1A, TRPC1, ARG1, HEBP1, TUBAL3, CAVIN1, SEC61A1, TIAM1, SH3BP2, ITPR1, NCKAP1L, TGM3,
RPN1, INPP5D, NFKB1, GRB2, XRCC4, FGFR3, TUBB1, SRPRA, IGF1, ERLIN2, COPG2, ELMO2, CYFIP2, SNTB2, HLA-DRA, GOPC, STK10, DNM3, TRPC6, RBM39, WDR77, CARS1, MOGS, UBASH3B, CNPY3,
PTBP1, CAT, AFAP1, RAD50, RPL37A, CSE1L, PSMD14, RPL18, PSTPIP2, SF3B2, SEC22B, ARL6IP1, ACACA, RBM14, BRD4, MAPK8IP3, HIPK1, CTPS2, HLA-DRB1, EEF1G, PFKP, LRPPRC, C5AR1, PSMB1, JAK1,
IDS, NIBAN2, UBC, NEK11, KCNJ4, MTOR, DNM1L, SERPINB12, ALDH3A2, CATSPER1, ATG7, TTC7A, ATP6V1G1, C1QBP, ACVR1, EXOSC10, ANAPC7, MAPK3, RPS9, CXCR4, SIGMAR1, USP9X, ELP1, RPS6KA2, UCHL3,
STIM1, SF3B4, DOCK1, TRPM2, ITGB7, PSMC3, MAPK8, IKBKE, MARK4, GNB1, ACTN4, RARS1, RPS3A, DHX9, CDC5L, PTPN6, SDAD1, TJP2, RNF20, CNGB1, ATP2B2, NOP56, PSMA2, PDS5A, SNX4,
TRPA1, STAG1, ERLIN1, COQ8A, SEPTIN14, SRRM2, ITPR2, ADCY7, RPL10, TRPC4, SLC24A1, SPI1, RBBP4, CDK9, SIK2, NIP7, SCAMP2, MMP16, USP9Y, ULK3, EEA1, PTP4A1, PSMD2, ATXN10, M6PR,
RHOA, CTNND1, UPF1, UBA1, KRT6B, HSP90AA1, MUC1, HSPA4, PSMC1, CAP1, GNAI2, HSP90B1, CHLSN, DPYSL2, BLK, RMND1, SNRPA1, RASL11A, VAMP8, PLD1, HADHB, NF1, PPIA, GAB2, ACOX3,
IQGAP3, ILF2, IQGAP2, CXCL13, DAB2IP, GNAZ, NQO2, RPS3, ARHGEF2, PPAN, SEC61B, RAB35, COPB2, EIF3F, SNPH, STK3, MARS1, THRAP3, PRPF19, BABAM2, PRKCQ, CALR, RALA, UHRF1, EIF3I,
FGD4, HNRNPUL1, KIF5A, GEMIN4, EPS8, TNK2, SFT2D3, FNBP1L, PRKAA2, ATL3, RINT1, FLI1, EXOC8, YES1, GYS1, RAPGEF4, RPL7A, RPLP1, FASN, SDHA, LMO7, HNRNPK, SF3A1, RNF40, CDK5,
CNGB3, GOLPH3, SRP9, MCM6, FLII, PDHA1, VPS4A, PIK3C2B, HRNR, CD3G, CXCR3, ARL1, CHRM3, PSMD6, ANXA5, SNX1, RBBP7, ALDOA, IRS4, TNFRSF14, LIMK1, ATP2A3, ERBB4, MARK1, VPS4B,
CDK4, SACK1A, RPS6, RAN, GBF1, LRP10, ANXA4, DSC1, MYL11, ZNF185, CATSPER4, AP2A1, IQSEC1, MCM4, CNP, TUBB8, KIFC1, TRPV4, OSBP, TRIM41, STX12, EIF2B3, GSK3B, MAPK1, ATAD3C,
SNX5, HVCN1, ACVR2B, STAT5A, WDR43, RPS29, PTPN1, LIMK2, NRG1, CCNH, PIK3CA, IKBKG, DOCK6, TUBB, FGFR2, MDN1, SPECC1L, ACTA1, NDUFS1, ERBB2, LGALS3BP, RRM1, CDK13, PPP2R5C, HDAC1,
AIDA, BIN1, RACGAP1, GNAO1, RPS2, VPS29, EIF4A2, PAICS, GNA11, NAP1L1, GPRC5A, CSNK2A2, BLOC1S5, PGAM5, EXOC2, PKP2, SCAMP1, ADK, ADAM10, MYO7B, CASP3, KRT80, SERBP1, CNOT11, DYNC1H1,
RPS4X, DOCK5, CACNB1, CPNE3, KRT18, RAB23, HSD17B4, EIF2AK4, PPA2, AP3B1, STAT1, MAP2K1, DDX20, ITGB2, TRPC5, ANXA9, RHOT1, EPB41L2, POLR1A, GCN1, HNRNPD, CCT3, SEC31A, WASL, RAB8A,
NSF, PRKCZ, RGS7, CACNG2, SURF4, PUF60, EIF3B, RUVBL2, LSM14A, SCP2, MCM7, RAB17, PPP1CB, RPS8, CSNK1A1, POLR1C, TRPV5, ATAD3A, DDB1, MYO1F, IKBKB, GRWD1, ENO1, CSNK1E, TARS1,
GRK2, TNPO1, TUBB4B, ATP1A3, IBTK, STX16, KCNJ1, IFNG, SQSTM1, USH1C, PRKCI, WASHC5, IRAK1, EPRS1, PPP5C, ADD2, VAC14, RHOT2, TRPM7, LARP7, USP39, FAR1, MAPK9, HTR3A, PDE4A,
PRKACB, KLC1, XRN2, P2RX1, RYR1, ALAD, LIN7C, KRT15, RPL5, SLC25A12, ELAVL1, CCNT1, HNRNPA2B1, PRPF6, ERGIC3, HDAC5, RPS28, PHB1, WEE1, CACNA2D3, TUBA1C, HSPA9, USE1, DCTPP1, ARHGEF7,
ATP4A, RBX1, ARL2, PTPN12, SPEG, NOP2, SCFD1, MARVELD2, PEBP4, ACTN3, SMPD3, PLSCR1, RAB5C, IDH2, RPL15, ST6GAL2, TNFAIP8, MET, VPS25, CUL4A, ADRA2A, APOB, SEPTIN9, NUMA1, COPB1,
ECSIT, IKBIP, FBXO22, ZAP70, DDX5, PIK3C2A, MAP2K3, MTA2, TESK2, SSB, CPSF6, IL32, DDX3X, PTPN18, ARHGEF6, LIMD1, MAP3K11, ARL8A, EXOC6, SLC7A5, ARHGAP4, CILK1, TFG, CSDE1, GOSR2,
MCOLN3, CYRIA, RPN2, CAMKK2, FLNA, CXCL9, OGDH, SLC25A24, NLK, ACTG2, KLF5, KLC4, TAOK1, TRPM8, ANXA6, RPS12, VPS37B, EPS8L3, PKP3, RABL6, NCAPG, LMNA, JUP, ATP5F1B, KIF5C,
LAMB2, ZMPSTE24, BMPR1A, VTA1, BAG6, TBL1XR1, SRI, RIPK2, IMMT, FLG2, TUBA4A, CHMP2A, CASK, IARS1, NUP88, EIF2B5, FLOT2, CSNK2A1, VPS28, GNAI3, EXOC3, CCL11, HOOK1, CLTA, ALDH18A1,
RAB10, LZTS2, RIPK4, PLAA, TRPV2, LMAN2, AP2A2, CHI3L1, XRCC6, KCTD12, RPS19, TRAPPC4, TEC, TBK1, TXLNA, CACNB4, ERBB3, AFF4, KRT4, PRKAB2, PLIN3, RTN3, SMC1A, PSMD4, ECPAS,
ALYREF, PI4KA, TCP1, RBMX, CENPV, YWHAB, KTN1, TNK1, HTATSF1, CNN2, PLCG1, ATP6V1C1, PTK2B, HTR3D, SLC30A9, ADAM28, INSR, NRAS, VTI1A, NOMO1, AHCY, RAB7A, IFNGR1, ANAPC5, GALK1,
PLEKHF2, EXOC4, ANXA11, ALB, RELA, RNH1, PPP4R3A, DDR1, PIK3CD, GRIN2C, ATP2A1, MARK2, DNAJC13, ATAD1, TMED9, CHMP1A, TRAP1, HRAS, DYRK1B, GAK, VPS16, CSTF3, TJP1, KRT73, ADD3,
EEF1D, ESYT2, ABLIM3, COLGALT1, EIF2S1, STX3, YWHAZ, NUP50, EPHB4, GSK3A, SEC16A, PIK3R4, STAM, JAK2, PITPNB, MNAT1, CSNK1D, ACTN2, RAB9A, EHD4, MAPKAPK3, TGFBR1, PSMD13, FYN, PIGK,
VDAC2, SHC1, DYRK1A, CACNA1C, VPS33B, SNRPD2, GRIPAP1, HABP4, G6PD, ABCD3, LRCH4, PLEK2, TPP1, SNRNP200, SF3B1, CDK12, CXCL11, CTNNB1, ADCK1, ALPK3, UNC93B1, STT3B, TNFRSF1A, TPR, SF3B3,
DLAT, RANBP2, PHGDH, CCDC50, KRT9, HSP90AB2P, ATP1A2, DAP3, PRKAB1, ARF4, PHB2, PLA2G4B, SLC25A13, MAP1B, TRPC3, GNA13, PDCD6, OPRD1, HNRNPM, PA2G4, ANXA3, LARP4B, HSPD1, PIN1, EFTUD2,
CDK3, EPHB1, ATP6V1C2, RASA1, CAB39, HTR3B, PRKAR2A, RASGRP3, MRE11, CATSPERG, ANKRD11, CACNB2, CHRM2, BCAP31, TUBA1B, CNGA1, EEF2, RPS18, EIF4G3, TFRC, KIF4A, KRT14, PSMD11, DCTN2, TUBB4A,
XPO4, DCD, CACNG4, PF4, DCK, STAU1, RPS26, SAR1A, RPS27, TRPM3, PEBP1, IPCEF1, SNRNP40, PKMYT1, ABL1, LAMP1, SNX13, GNAL, SEC63, NTRK1, BAZ1A, COMMD3, RAB6A, KRT6A, GDI2,
GABRA1, COPA, SPHK2, ABCD1, ITGB4, AP1G1, SNX3, PPP1R12A, RPS11, ZFYVE1, FGR, HNRNPL, KIF1A, KRT8, AGRN, CATSPER3, RANBP17, PIP4K2C, GNL3, CCT5, RPL17, TOM1, SNX14, MYBBP1A, HADHA,
FIP1L1, SPTA1, RPS6KA4, RAB43, CD3E, SFXN3, GAPVD1, MVP, TRRAP, ILKAP, BMP2K, EIF3G, DUSP3, PIM1, PSEN1, LSR, ACOX1, ATP2B3, HNRNPDL, SNF8, EIF2D, DYNC1LI1, COPE, RPS16, SUN2,
MSH6, PPP2R2A, STX17, PDS5B, DYNLL1, ARAP1, NSUN2, GAB3, CDC42BPB, SEPTIN7, GRAMD1A, MAP3K3, COPZ1, WASF2, DGKQ, PABPC4, AHNAK, CACNA1A, MTREX, VHL, FGFR1, PLD2, WNT5A, AFG3L2, RIPK1,
THOC2, ZWILCH, AKT1S1, PDP2, PPP1CA, IST1, RYR2, TRPV1, PDCD6IP, UQCRC2, CHMP1B, PSMD1, HMGB1, ACAP2, VAMP3, PCBP1, WASHC2A, PIK3R1, RPS13, PRKAG2, AIMP2, GART, CACYBP, KRT2, RSRC2,
PAK4, XPO7, EIF3A, EIF4A1, RPL6, HSPA8, PPP1R14B, ANXA7, MAPK6, STAT6, RPLP0, NCF4, ABL2, PIK3CG, CCT8, CLTC, PSMD12, LGR5, STAT4, KLB, STXBP3, COPG1, SYK, XRCC5, CHAT,
SHB, TUBB3, GAB1, NUDC, TRIM24, CD34, HSP90AB4P, BZW2, PSMA6, MCOLN1, DKC1, CSNK2B, CSNK1G3, GTF3C2, SEPTIN2, NOS3, RAP1A, UBA52, CXCL10, MAPK7, CORO7, PRKAA1, VASP, EIF3J, NUAK1,
GTF2I, NFE2L2, ASAH1, IFNGR2, VARS1, ATF2, CABIN1, FAF2, PRMT5, CYBA, CATSPER2, HSPH1, C2CD5, PABPC3, PITPNA, MACF1, AP2B1, ACTB, CAND1, KRT13, GOLIM4, APEH, ARHGAP35, RPL23A, UTP18,
DOCK8, TRPV6, OSBPL10, SMARCB1, MYO1E, ITGA6, AP1M2, PPP1R9B, RPL7, DHCR24, TXLNG, QARS, SCARB2, RAB3GAP1, AAK1, CHUK, SGK3, TP53, KRT7, PKN3, MAPT, GFPT2, TP73, ATP6V1A, CDK7,
ROCK2, ACVR1B, TP53BP2, RPL35A, SART3, PAK1, IQGAP1, ATP2B1, NONO, YBX1, SERPINB8, SWAP70, BRAF, EIF4G1, EWSR1, ACTA2, CAPZA1, TAP2, VPS33A, TM9SF1, TNNI3, KRT16, SH3BP1, PTK2, CDK2,
MYO1D, FRYL, PDIA6, CDC37, PPT1, TRIP13, TMPO, SMAD2, LANCL1, PKM, GAPDH, PRPF4, STAT5B, RALB, JCAD, AURKA, BCAR1, MAP4K5, MARK3, BET1, EIF3E, EPHA2, HCFC1, SLK, MS4A2,
SPHK1, HNRNPH1, PPP2CA, RPL27A, NAPG, PLS3, SFPQ, DDOST, DOK1, MLLT1, STAT2, H4C6, ATP2A2, CADPS2, ACTG1, HNRNPU, NCF1, CAPN2, RPS7, ATP1A4, CRADD, ATP2B4, VAPA, SNX12, RPS6KA1,
DCTN3, MAPK14, SLC25A33, SNRPE, RAB13, SQOR, MOSPD2, TAP1, GRIN2A, PPP1R7, STEAP3, ARHGAP8, CNOT3, IGF2BP3, STK16, MCOLN2, STAMBPL1, RANBP9, PLEKHG3, PPM1B, STARD5, SYNJ2BP, G3BP1, RAB14, RAB1A,
PSMD3, BCCIP, NEK9, PSMC4, CLIC2, CKAP4, PDCD4, PRDX1, ERGIC1, RARA, ADD1, ASPSCR1, BUB3, SMC2, RPL24, HAT1, FKBP1B, RHEB, RAP2B, TBXA2R, ORAI1, LARP1, HGS, TANK, CAMK2D,
EHD1, USP8, RPL8, CYRIB, CCT6A, KIF20B, PLOD1, TAGLN2, NUCLEOLIN, RPS10, ZNF326, CD3D, LYN, VPS35, RAP1GDS1, HEATR3, CTNNA1, ARFGEF2, EZR, RAB5A, YWHAG, KHSRP, SNW1, PFKL, KRT17,
PRKCB, DNAJC9, RPL13A, MBP, SLC3A2, TPCN1, PSMA4, DYNC1I2, GMPS, EIF3H, NRDC, ARF1, SRC, RPL30, SKP1, CACNB3, SNX2, RPL22, PLEKHA7, TRPV3, EIF3L, RAB5B, GNA12, SACM1L, ZW10,
VAMP7, ATP6V1H, IPO8, RASA4, ATG5, SEC23B, STXBP2, STARD10, RSF1, RABEP1, TP53BP1, YWHAQ, LMNB1, CCT4, ANXA2, NRBP1, CATSPERD, SCYL1, PRAF2, GSN, AP2M1, EIF2AK1, TAGLN, PPP1R14A, SHC2,
CATSPERB, CHRM4, STOML2, RABAC1, SPTAN1, PRMT1, SP1, SEPTIN10, PIK3R5, RANGAP1, XPO1, HTR3C, GAA, HSPB1, UBA7, H1-5, DDX51, CD4, TPCN2, CHEK1, NUMB, LARS1, S100A8, SHH, YWHAE,
ANXA1, KRT10, SDF4, DNAJA2, VPS18, RASA4B, CHP1, GRIN2D, ARHGAP21, PRR4, PRKDC, CAMK1D, URGCP, DLST, RPL31, SGPL1, CCT7, CDK1, GOLGB1, GIGYF2, ADRM1, RSU1, RPL14, TMED2, SHC3,
AIMP1, EP300, STX4, PDPK1, ILF3, RACK1, SACK1H, DIABLO, TRPM1, RPSA, CISD2, RRAS2, GRM5, EXOC7, PLK4, H1-1, KRT77, ADRB2, RPS6KA5, DHX15, FRS2, ATR, EPPK1, GRIN2B, CACNA1D,
MYL6, RPL19, CCND1, GOSR1, PTPN22, ALG3, VAPB, PCBP2, CHD4, STRAP, EIF2B1, HNRNPA3, PRKAG1, PLEKHH1, SLC24A2, CYTH1, NIBAN1, CKAP5, CANX, EPS8L2, KRT1, CRK, PRKCA, CSK, SMPD1,
SIPA1L1, FRMPD3, RNPEP, BRD3, HSPA1B, TECR, ITPR3, RPS25, PLS1, DDX21, RAC1, HNRNPUL2, EPHA7, ATP5F1C, LIMA1, GRIN3A, BTK, RPS6KB2, RPS14, ESRRA, HNRNPC, HSP90AB1, IDH1, ALDH1L2, LCK,
RPS20, CD247, ABR, STK33, IL6ST, GRK3, DHCR7, UBE3C, SMARCA4, ALDH2, ATP1A1, EIF3D, PDP1, ENOX2, PLEC, GARS1, DNAJC10, RPL27, RPS5, EPHB2, HACD3, SIK3, HCK, POLD1, PLEKHA5,
MYO1C, GOLGA2, IGF2BP1, H3C2, TMX1, NSMCE3, TBC1D4, RUVBL1, BLOC1S6, YBEY, PSMB4, VAV2, ARCN1, KIF5B, ANP32A, RAB2A, TRO, AURKB, FKBP8, SEL1L, VIPAS39, EIF3C, PRKCSH, BUD13, ZFPL1,
DAB2, DCLK3, OGDHL, SNAP23, FER, COG4, TPX2, RPL4, NPM1, IMPDH2, CHD3, ACTL6A, NR2F6, UTRN, DST, RPS21, DGKK, FLOT1, BAG3, PPM1A, CLGN, PRKD2, TRAF2, VCP, LYZ,
TMEM94, TLN2, FGFR4, CHMP5, INPPL1, NFKBIA, SEC23A, VPS51, TMED10, AARS1, ACOT8, CFL1, RABL3, MEP1B, IPO7, ATAD3B, FLNB, RPS15A, DNM2, TLN1, CPT1A, KARS1, ATP6V1D, ATP6V0C, CHN2,
PRPF3, MIOS, SNCA, HDAC6, SEPTIN8, PRKACA, CAMK2B, RPL12, PPL, TRPM6, MAP2K4, RASA2, CHRM5, SPR, ART3, HNRNPF, CALCOCO2, PSMC2, IPO5, ATM, SPTBN1, MSH2, ACLY, MAP4K2, HSP90AA2P,
HNRNPAB, SRPK1, TWF1, DSP, SUMO2, CUL4B, TAOK3, KPNB1, GLYR1, TRAPPC3, GNAI1, RPS6KA3, AGPAT5, SMC4, GNAS, EXOC1, APP, PIK3R2, NCK2, ATP6V1B2, TRPC4AP, RAB11B, SEPTIN11, ZC3H18, ESYT1,
PIK3C3, EGFR, CYFIP1, EXOC5, IGF1R, CTPS1, VPS26A, DIDO1, PSMD7, S100A9, BAZ1B, SCCPDH, LMNB2, RAB33B, EIF2B4, CACNA1B, PABPC1, SRP14, FAM120A, MYOF, EEF1A1, CTTN, PLEKHA2, VPS36, SCAMP3,
PLCB1, XPOT, ACOT11, DOK2, RPL10A, PDIA4, RUNX2, MELK, AP1B1, ADAM17, ZWINT, CLK1, TNPO2, GRAP, TRADD, PKN1, BCAP29, DNAJA1, PSMA7, COL8A1, DYNC1LI2, CREBBP, CCT2, KIF2A, MLEC,
SERPINH1, MAP3K4, CHRM1, PSMC5, ATP6V0D1, AP3D1, EGF, OTULINL, RPL3, STX18, MCM2, DARS1, ARHGEF10L, DTX3L, RIMS1, TRPC7, BEST1, PRPF8, BDKRB2, NCKAP1, BCLAF1, GAP43, RPL18A, KLC2, CNOT10,
SMC3, HARS1, MAP2K2, AGK, PLSCR3, RRBP1, CACNA2D2, AKT3, GEMIN5, KLF4, ARAF, USP15, RPL13, RPS24, SMAD4, KIT, FSCN1, LRRC8C, SNRPD3, PPP2CB, RANBP1, PRKD1, DIAPH1, RYR3, CARD9,
HNRNPA1, KRT19, COG3, MAP3K2, RPS6KA6, HNRNPR, ADAM9, SLC1A5

Gene set: PRKCD
protein kinase C, delta. Protein kinase C (PKC) is a family of serine- and threonine-specific protein kinases that can be activated by calcium and the second messenger diacylglycerol. PKC family members phosphorylate a wide variety of protein targets and are known to be involved in diverse cellular signaling pathways. PKC family members also serve as major receptors for phorbol esters, a class of tumor promoters. Each member of the PKC family has a specific expression profile and is believed to play distinct roles in cells. The protein encoded by this gene is one of the PKC family members. Studies both in human and mice demonstrate that this kinase is involved in B cell signaling and in the regulation of growth, apoptosis, and differentiation of a variety of cell types. Alternatively spliced transcript variants encoding the same protein have been observed. [provided by RefSeq, Jul 2008] (NCBI Entrez Gene Database, 5580)
Link: http://www.ncbi.nlm.nih.gov/gene/5580
